# blood vessel endothelial cell fate specification

Organism: Mus musculus
Source: Gene Ontology annotations
Aspect: biological process
Evidence codes: IGI genetic interaction

The process involved in the specification of identity of a blood vessel endothelial cell. Once specification has taken place, a cell will be committed to differentiate down a specific pathway if left in its normal environment. A blood vessel endothelial cell is an endothelial cell of the vascular tree, which includes blood vessels and lymphatic vessels.

Genes annotated directly (1):
- Rbpj (recombination signal binding protein for immunoglobulin kappa J region): involved in, IGI with Efnb2 PMID:15466160

Further genes annotated to more specific terms (3):
Sptbn4 Dll1 Flvcr2

Identifier: GO:0097101
Parent terms: is a endothelial cell fate specification; part of blood vessel endothelial cell fate commitment
Child terms with annotated genes: endothelial tip cell fate specification (2); endothelial stalk cell fate specification (1)
